Cell type: Cancer cell, Ovary
Species: Homo sapiens
Database: CellMarker 2.0
Cell Ontology: CL:0001064
Papers: Fatty acid synthase (FAS) expression in human breast cancer cell culture supernatants and in breast cancer patients. Cancer letters 2001 (PMID 11323104) | Production of CA125 by human lung cancer cell lines. Clinical and experimental medicine 2004 (PMID 15599662) | BRCA2 deficiency is a potential driver for human primary ovarian insufficiency. Cell death & disease 2019 (PMID 31209201)
Tissue: Ovary
Condition: normal

Marker genes (3):
- BRCA2 (BRCA2 DNA repair associated): experiment (PMID 31209201)
- FAS (Fas cell surface death receptor): experiment (PMID 11323104)
- MUC16 (mucin 16, cell surface associated): reported as CA125; experiment (PMID 15599662)
